# ZNF736 (zinc finger protein 736)

Organism: Homo sapiens
Source: ChEA3 tissue library, hematopoietic
Content: genes co-expressed with the factor in samples of this tissue

Co-expressed genes (300):
ZNF92P1Y, ZNF699, RP11-224P11.1, TLK2, TEX21P, OR5BS1, FAHD1, RP11-252I14.2, RP11-274M17.2, C16orf96, ARF6, SNRPD2P1, DENND1B, MARK4, ZNF799, USP10, ZNF736P10Y, PAGE4, ZNF675, AC010153.3, CDC5L, RP1-168P16.3, GABRG2, GALNT7, RP11-128B16.5,
MIOS, TBPL2, KLC2, FAAP24, TBC1D32, KANK2, CIITA, TMCO2, CICP12, AC008074.1, PPIL3, CTPS1, PDK2, INTS14, YJU2B, RP11-10F11.2, ARRDC5, ZNF736P8Y, RARS1P1, CLDN19, WASL, NUB1, DNM1P51, AC079907.1, DYNC1LI1,
STIM1, MALSU1, FAM197Y2, C4orf46, CELP, SSU72, TRIAP1, SEC61A2, RP11-345J4.6, FAM197Y8, RP11-467M13.3, EIF3D, LRRC8E, TMPRSS13, GAPDHP45, UQCRC2P1, OLAH, AC007563.4, FYN, MECP2, CEP20, COMMD3, ANKRD40, RP11-10L12.1, IL12A,
DCUN1D4, TM4SF20, RNF103, SOX4, VBP1, GADL1, RP4-591B8.2, TMEM245, NRDE2, FAM197Y6, CTD-3057O21.1, LRRC37A5P, RAB18, ERCC8, IMMT, LARGE2, GVINP1, RP11-101E19.7, APOLD1, CLOCK, SLX4, P2RX6, TOP1, HSPB9, TIPE3,
ZNF260, AMPH, GPR83, COMMD3-BMI1, TNNI1, NBR2, PSMC2, DIRAS2, SLC7A9, CTD-3006G17.2, PLCD3, SLC2A3P1, BACH2, POLG2, ZMYND11, WDR20, CD9, CYP17A1, SUDS3, SDS, CDKL3, CSGALNACT1, PSG5, APOOP5, PDILT,
STAG3L4, TTLL9, OTUD6A, TSKU, RP11-381E24.1, ZNF971P, RP11-756A22.7, UIMC1, GRM4, UBIAD1, RGS12, IGHD, TSLIG2, TMF1, ENO1P4, RICTOR, HERPUD1, PRKN, EIF4BP2, MC2R, RP11-173E2.1, RPS27P14, C2CD2L, AC159540.14, PTEN,
GAN, NDST1, PAIP2, ECHDC2, ZNF365, RGR, GFOD2, ADAM29, ZNF969P, CTC-429P9.4, UBE4A, SLC22A1, THUMPD2, WTIP, RP3-453I5.2, PABPC1P3, HDAC4, QTRT2, TMEM213, TMED4, SERPINA10, ZDHHC9, SYT17, SOX10, CYCSP23,
DAPK2, AC093826.1, SENP7, PCNP, NXN, MRPL49P1, ATP13A5, RP11-260N14.1, TAPT1, MMP21, ZNF713, RP11-234A1.1, SCMH1, FNBP1, LRRC74BNL, SPCS1, GJC1, SLC13A1, FTLP17, RTBDN, MPLKIP, C1GALT1P2, AC091813.2, EFCAB6, CFTRP1,
GPR12, DIPK2A, SMIM3, ELF2, CTDSP1, CCDC82, GTF2IP11, DLEC1, LYZL1, OR6J1, ZFC3H1, FAM153B, RP11-1152B5.1, CICP1, PPIL4, DYNC1I2P1, ZC3H11D, GLDN, ALG11, CLCN2, APPBP2, DNAH7, LCE6A, NR1H3, GTF3AP6,
GBP6, CTD-2311M21.2, KLHL33, TMPOP2, ZNF622, MRM3P1, HMGA1P5, KCNE1, MTND6P15, AC130464.1, MBD5, ZNF716, ODR4, OR2AS1P, HIGD1AP18, RP11-436P7.2, NPAP1, BDP1, ZNF519, ADAD2, OR5BB1P, COLEC11, CYP4F60P, P2RX3, CACUL1,
DNMT3A, CRIPTO, CFAP92, POPDC1, SNTG1, AP005901.1, EXOSC6, OR1B1, GPR63, UBAP1L, PNISR, RP11-294C11.1, ASB16, LHFPL7, AC109815.2, OR4K3, RP11-702L6.1, AC012075.1, SIDT2, VPREB1, BRICD5, TTC39A, RP11-483E23.3, SHISA9, FAM3C,
LRRC36, F9, CCDC38, ASAP3, BORCS7-ASMT, TMSB10P1, KCNG1, AKAP11, LRMDA, ALOX12P2, ASAH2B, SRD5A1, DCSTAMP, CHRD, ARK2C, RPS12P21, MALT1, ACTL11P, TMCO5B, AC009060.1, LINC00674, PTPMT1, VN1R53P, RBM22P2, C20orf144
